Organism: Homo sapiens
Source: MSigDB 2026.2.Hs, Human Phenotype Ontology

Members (15):
AHR, CFAP20, CNGB3, DNM1L, FDXR, IMPG1, IMPG2, LRP5, OPA1, OTX2, PIGA, PPIB, RAC1, RPGRIP1, TMEM216

Set: HP_MODERATELY_REDUCED_VISUAL_ACUITY
Moderately reduced visual acuity. Moderate reduction of the ability to see. On the 6m visual acuity scale, moderate reduction is defined as less than 6/18 but at least 6/60. On the 20ft visual acuity scale, moderate reduction is defined as less than 20/70 but at least 20/200. On the decimal visual acuity scale, moderate reduction is defined as less than 0.3 but at least 0.1. [https://orcid.org/0000-0001-5208-3432, PMID:28779882]
Exact source: HP:0030515
